misfolded protein binding
Schizosaccharomyces pombe, Gene Ontology annotations

Binding to a misfolded protein.

Identifier: GO:0051787
Parent terms: is a protein binding
Aspect: molecular function
Evidence codes: IBA biological aspect of ancestor; IDA direct assay; IPI physical interaction

Genes annotated directly (4):
- gpt1 (UDP-glucose--glycoprotein glucosyltransferase Gpt1): enables, IDA PMID:7982990
- hsp104 (heat shock protein Hsp104): enables, IPI with cts1 PMID:24936793; IPI with gln1 PMID:24936793
- mgr3 (TPR repeat-containing protein): enables, IBA
- ngl1 (peptide N-glycanase): enables, IDA PMID:18279662
